Organism: Homo sapiens
Source: DSigDB
Evidence: ChEMBL activity

Targets (5):
- HRH1 (histamine receptor H1)
- CYP2D6 (cytochrome P450 family 2 subfamily D member 6 (gene/pseudogene)): AC50 3981.07 nM; AC50 15848.9 nM; AC50 3162.28 nM; Potency 3981.1 nM
- ALDH1A1 (aldehyde dehydrogenase 1 family member A1): Potency 17782.8 nM
- CYP1A2 (cytochrome P450 family 1 subfamily A member 2): AC50 15848.9 nM
- DRD1 (dopamine receptor D1): Potency 2238.7 nM

Compound: doxepin
